# abnormal summary potential

Organism: Mus musculus
Source: Mouse Genome Informatics, Mammalian Phenotype annotations of single-gene genotypes

anomaly in the electrophysiological recording of the activity of several cells

Genes whose perturbation gives this phenotype (3):
- Hcn2 (hyperpolarization-activated, cyclic nucleotide-gated K+ 2): Hcn2<tm1Ldw>/Hcn2<tm1Ldw> PMID:12514127
- Cacna1b (calcium channel, voltage-dependent, N type, alpha 1B subunit): Cacna1b<tm1Hssh>/Cacna1b<tm1Hssh> PMID:19004821
- Slc12a5 (solute carrier family 12, member 5): Slc12a5<tm1Dlp>/Slc12a5<tm1Dlp> PMID:12000122; Slc12a5<tm1Dlp>/Slc12a5<+> PMID:12000122

Identifier: MP:0003470
Parent terms: is a abnormal nervous system electrophysiology
